Organism: Homo sapiens
Source: Harmonizome dataset Reactome Pathways 2014
Set type: pathway

Genes (77):
- ABCC8 (ATP binding cassette subfamily C member 8)
- ADCY5 (adenylate cyclase 5)
- ADCY6 (adenylate cyclase 6)
- ADCY8 (adenylate cyclase 8)
- ADRA2A (adrenoceptor alpha 2A)
- ADRA2C (adrenoceptor alpha 2C)
- AKAP5 (A-kinase anchoring protein 5)
- CACNA1A (calcium voltage-gated channel subunit alpha1 A)
- CACNA1C (calcium voltage-gated channel subunit alpha1 C)
- CACNA1D (calcium voltage-gated channel subunit alpha1 D)
- CACNA1E (calcium voltage-gated channel subunit alpha1 E)
- CACNA2D2 (calcium voltage-gated channel auxiliary subunit alpha2delta 2)
- CACNB2 (calcium voltage-gated channel auxiliary subunit beta 2)
- CACNB3 (calcium voltage-gated channel auxiliary subunit beta 3)
- CHRM3 (cholinergic receptor muscarinic 3)
- FFAR1 (free fatty acid receptor 1)
- GCG (glucagon)
- GLP1R (glucagon like peptide 1 receptor)
- GNA11 (G protein subunit alpha 11)
- GNA14 (G protein subunit alpha 14)
- GNA15 (G protein subunit alpha 15)
- GNAI1 (G protein subunit alpha i1)
- GNAI2 (G protein subunit alpha i2)
- GNAQ (G protein subunit alpha q)
- GNAS (GNAS complex locus)
- GNB1 (G protein subunit beta 1)
- GNB2 (G protein subunit beta 2)
- GNB3 (G protein subunit beta 3)
- GNB4 (G protein subunit beta 4)
- GNB5 (G protein subunit beta 5)
- GNG10 (G protein subunit gamma 10)
- GNG11 (G protein subunit gamma 11)
- GNG12 (G protein subunit gamma 12)
- GNG13 (G protein subunit gamma 13)
- GNG2 (G protein subunit gamma 2)
- GNG3 (G protein subunit gamma 3)
- GNG4 (G protein subunit gamma 4)
- GNG5 (G protein subunit gamma 5)
- GNG7 (G protein subunit gamma 7)
- GNG8 (G protein subunit gamma 8)
- GNGT1 (G protein subunit gamma transducin 1)
- GNGT2 (G protein subunit gamma transducin 2)
- INS (insulin)
- IQGAP1 (IQ motif containing GTPase activating protein 1)
- ITPR1 (inositol 1,4,5-trisphosphate receptor type 1)
- ITPR2 (inositol 1,4,5-trisphosphate receptor type 2)
- ITPR3 (inositol 1,4,5-trisphosphate receptor type 3)
- KCNB1 (potassium voltage-gated channel subfamily B member 1)
- KCNC2 (potassium voltage-gated channel subfamily C member 2)
- KCNG2 (potassium voltage-gated channel modifier subfamily G member 2)
- KCNJ11 (potassium inwardly rectifying channel subfamily J member 11)
- KCNS3 (potassium voltage-gated channel modifier subfamily S member 3)
- MARCKS (myristoylated alanine rich protein kinase C substrate)
- PLCB1 (phospholipase C beta 1)
- PLCB2 (phospholipase C beta 2)
- PLCB3 (phospholipase C beta 3)
- PRKACA (protein kinase cAMP-activated catalytic subunit alpha)
- PRKACB (protein kinase cAMP-activated catalytic subunit beta)
- PRKACG (protein kinase cAMP-activated catalytic subunit gamma)
- PRKAR1A (protein kinase cAMP-dependent type I regulatory subunit alpha)
- PRKAR1B (protein kinase cAMP-dependent type I regulatory subunit beta)
- PRKAR2A (protein kinase cAMP-dependent type II regulatory subunit alpha)
- PRKAR2B (protein kinase cAMP-dependent type II regulatory subunit beta)
- PRKCA (protein kinase C alpha)
- RAP1A (RAP1A, member of RAS oncogene family)
- RAPGEF3 (Rap guanine nucleotide exchange factor 3)
- RAPGEF4 (Rap guanine nucleotide exchange factor 4)
- SLC25A4 (solute carrier family 25 member 4)
- SLC25A5 (solute carrier family 25 member 5)
- SLC25A6 (solute carrier family 25 member 6)
- SLC2A1 (solute carrier family 2 member 1)
- SLC2A2 (solute carrier family 2 member 2)
- SNAP25 (synaptosome associated protein 25)
- STX1A (syntaxin 1A)
- STXBP1 (syntaxin binding protein 1)
- SYT5 (synaptotagmin 5)
- VAMP2 (vesicle associated membrane protein 2)

Gene set: Regulation of insulin secretion
Any process that modulates the frequency, rate or extent of the regulated release of insulin. (Gene Ontology, GO_0050796)
Link: http://www.reactome.org/PathwayBrowser/#/R-HSA-422356
